Set: G81006GJ
Species: Homo sapiens
Database: Enrichr library GlyGen Glycosylated Proteins 2022
Set type: proteins carrying a glycan
Resource: https://www.glygen.org/

Genes (52):
- PLG (plasminogen)
- FAM174A (family with sequence similarity 174 member A)
- LDLR (low density lipoprotein receptor)
- PIK3IP1 (phosphoinositide-3-kinase interacting protein 1)
- MMP9 (matrix metallopeptidase 9)
- CHGA (chromogranin A)
- C4A (complement C4A (Chido/Rodgers blood group))
- ZP3 (zona pellucida glycoprotein 3)
- SEMG2 (semenogelin 2)
- CX3CL1 (C-X3-C motif chemokine ligand 1)
- OVCH1 (ovochymase 1)
- YIPF3 (Yip1 domain family member 3)
- HBEGF (heparin binding EGF like growth factor)
- NGFR (nerve growth factor receptor)
- CEL (carboxyl ester lipase)
- CGA (glycoprotein hormones, alpha polypeptide)
- ITIH2 (inter-alpha-trypsin inhibitor heavy chain 2)
- PIGR (polymeric immunoglobulin receptor)
- ECM1 (extracellular matrix protein 1)
- GP1BA (glycoprotein Ib platelet subunit alpha)
- GYPB (glycophorin B (MNS blood group))
- TFRC (transferrin receptor)
- ITIH4 (inter-alpha-trypsin inhibitor heavy chain 4)
- C4B (complement C4B (Chido/Rodgers blood group))
- VWF (von Willebrand factor)
- IGFBP6 (insulin like growth factor binding protein 6)
- SPN (sialophorin)
- MUC1 (mucin 1, cell surface associated)
- VCAN (versican)
- HGF (hepatocyte growth factor)
- GYPC (glycophorin C (Gerbich blood group))
- MUC5B (mucin 5B, oligomeric mucus/gel-forming)
- CGB3 (chorionic gonadotropin subunit beta 3)
- GYPA (glycophorin A (MNS blood group))
- TNFRSF1B (TNF receptor superfamily member 1B)
- MUC5AC (mucin 5AC, oligomeric mucus/gel-forming)
- THPO (thrombopoietin)
- SPARCL1 (SPARC like 1)
- IGF2 (insulin like growth factor 2)
- PRG4 (proteoglycan 4)
- PTPRC (protein tyrosine phosphatase receptor type C)
- IL2 (interleukin 2)
- IFNA2 (interferon alpha 2)
- SHBG (sex hormone binding globulin)
- ADAMTS5 (ADAM metallopeptidase with thrombospondin type 1 motif 5)
- F10 (coagulation factor X)
- AHSG (alpha 2-HS glycoprotein)
- HSPG2 (heparan sulfate proteoglycan 2)
- LPA (lipoprotein(a))
- F9 (coagulation factor IX)
- EPO (erythropoietin)
- APOC3 (apolipoprotein C3)
